Gene set: Periodontitis
Species: Homo sapiens
Database: Harmonizome dataset ClinVar Gene-Phenotype Associations 2025
Description: Inflammation and loss of connective tissues supporting or surrounding the teeth. This may involve any part of the PERIODONTIUM. Periodontitis is currently classified by disease progression (CHRONIC PERIODONTITIS; AGGRESSIVE PERIODONTITIS) instead of age of onset. (From 1999 International Workshop for a Classification of Periodontal Diseases and Conditions, American Academy of Periodontology) (Experimental Factor Ontology, EFO_0000649)
Link: http://www.omim.org/entry/277440
Set type: phenotype
Association: gene-phenotype associations by crowd-sourced curation
Measurement: genetic association by literature curation

Genes (2):
- CTSC (cathepsin C)
- VDR (vitamin D receptor)
